Organism: Homo sapiens
Source: Enrichr library PhenGenI Association 2021
Set type: genes mapped to variants associated with a trait
Resource: https://www.ncbi.nlm.nih.gov/gap/phegeni

Genes (45):
AGBL4, AGGF1, AIM2, ARID5B, AVPR1A, CABCOCO1, CICP18, CRHBP, CYRIA, DPY19L2, DUSP22, ELL2, EPHA4, FADS1, FKBPL, GALNT2, GCKR, LINC00706, LIPM, LOC101927676, LOC101928516, LY86-AS1, MIR4268, MSANTD2, MYCN,
NUDT12, OPCML, PAG1, PALLD, PRKCQ-AS1, PRRT1, PSME2P1, PTPRM, RAB9BP1, ROBO3, RPS11, SGCD, SLC24A3, SLC31A1, SNORD35B, SP3P, TNFRSF13B, TRIM60P13, UBE2HP1, YTHDF1P1

Gene set: Blood Proteins
